Organism: Saccharomyces cerevisiae S288C
Source: Alliance of Genome Resources disease annotations
Evidence codes: IEA electronic annotation

Associated genes (1):
- PRO2 (glutamate-5-semialdehyde dehydrogenase): implicated via orthology, IEA based on ALDH18A1 (Hsa)

Disease: autosomal recessive cutis laxa type IIIA
A autosomal recessive cutis laxa type III that has material basis in homozygous mutation in the ALDH18A1 gene on chromosome 10q24.
Identifier: DOID:0070132
Synonyms: ALDH18A1-RELATED DE BARSY SYNDROME; ARCL3A; CUTIS LAXA-CORNEAL CLOUDING-OLIGOPHRENIA SYNDROME; DE BARSY SYNDROME A
Parent terms: is a autosomal recessive cutis laxa type III
